combined oxidative phosphorylation deficiency(DOID:0060286)
Caenorhabditis elegans, WormEnrichr library Human Diseases from WormBase 2018

Set type: genes linked to a human disease

Genes (18):
- mrps-16 (Small ribosomal subunit protein bS16m)
- tars-1 (Threonine--tRNA ligase, cytoplasmic;threonine--tRNA ligase)
- T23B5.4 (Prokaryotic-type class I peptide chain release factors domain-containing protein)
- mtcu-2 (Protein MTO1 homolog, mitochondrial)
- pnpt-1 (polyribonucleotide nucleotidyltransferase)
- fars-2 (phenylalanine--tRNA ligase)
- elac-2 (Zinc phosphodiesterase ELAC protein 2 homolog;ribonuclease Z)
- gfm-1 (Elongation factor G, mitochondrial)
- mrps-18C (Large ribosomal subunit protein uL3m)
- mrps-22 (Mitochondrial Ribosomal Protein, Small)
- vars-1 (valine--tRNA ligase)
- atp-1 (ATP synthase subunit alpha, mitochondrial)
- mtcu-1 (TrmE-type G domain-containing protein)
- aars-1 (Alanine--tRNA ligase, mitochondrial)
- ZK1010.2 (DUF155 domain-containing protein)
- tufm-1 (Elongation factor Tu, mitochondrial)
- nars-2 (Aminoacyl-transfer RNA synthetases class-II family profile domain-containing protein)
- tsfm-1 (Elongation factor Ts, mitochondrial)
